Ectopia pupillae
Homo sapiens, Enrichr library Rare Diseases GeneRIF Gene Lists

Set type: genes associated with a disease
Resource: https://www.ncbi.nlm.nih.gov/gene/about-generif

Genes (35):
MPZ, LAMA5, POU2F1, LAMB1, SLC6A3, ABCB1, PAX6, ORAI1, ANAPC11, VIM, OCA2, TRPM1, LOXL1, AAAS, CYP3A5, MECP2, LAMB2, FBN1, GALT, GPR180, MYH11, ADAMTSL4, SOX2, APOE, ACTA2,
KIF21A, LAMA4, OPN4, IL1B, PRNP, DBH, OGT, STIM1, COL1A1, PHOX2B
